# NONHSAG004866

Organism: Homo sapiens
Source: miEAA, NPInter precursor

microRNAs (4):
- hsa-mir-658
- hsa-mir-448
- hsa-mir-320a
- hsa-mir-194-2
